collagen type V trimer
Rattus norvegicus, Gene Ontology annotations

A collagen heterotrimer containing type V alpha chains; [alpha1(V)]2alpha2(V) and alpha1(V)alpha2(V)alpha3(V) trimers have been observed; type V collagen triple helices associate to form fibrils.

Identifier: GO:0005588
Parent terms: is a fibrillar collagen trimer
Aspect: cellular component
Evidence codes: IBA biological aspect of ancestor; IEA electronic annotation; ISO sequence orthology; TAS traceable author statement

Genes annotated directly (4):
- Col5a3 (collagen type V alpha 3 chain): part of, TAS PMID:10852920; IEA
- Emid1 (EMI domain containing 1): part of, IBA
- Col5a1 (collagen type V alpha 1 chain): part of, TAS PMID:10852920; IBA; ISO
- Col5a2 (collagen type V alpha 2 chain): part of, TAS PMID:9822201; ISO
